Transcription factor: GATAD2A (GATA zinc finger domain containing 2A)
Species: Homo sapiens
Database: ChEA3, Enrichr query co-occurrence library
Content: the 300 genes that most often appear with the factor in gene lists submitted for enrichment analysis

Co-occurring genes (298):
NCOA3, NCOR2, PTBP1, TRAF3, PXDN, MYH9, BHLHE40, SMARCA4, LRIG1, HOOK2, ACTB, EPRS1, FLNB, ACTN4, DNMT1, FASN, POLR1G, KHSRP, DDR2, ILF3, ACTN1, HMGA1, AURKB, MRPS7, LMNA,
HSPA8, TRIM28, AHNAK, DDX21, PLEC, HNRNPU, ARID1A, LARP1, EEF2, MRPS12, NUCLEOLIN, HNRNPM, POLR1B, EIF4G1, SRRM2, CHD4, EIF3B, CTDSP2, GNPDA1, HOOK1, HCFC1, HHAT, YWHAZ, HNRNPD, SRCAP,
HNRNPAB, KPNB1, RCC2, MYC, KLF6, BRD2, PKN1, ITM2C, JARID2, SLC7A5, SMARCC1, PKM, SRSF1, MYBBP1A, DNPEP, CELSR1, EHD1, NOLC1, HSP90AB1, TMPO, NPM1, ACLY, MCM7, HSP90AA1, SFPQ,
PDPK1, YBX1, PARP1, PABPC1, CCND1, TUBB2A, CHD7, MSH6, RBM14, EGR1, MCM3, SERBP1, SYNCRIP, PITRM1, AGO2, TCOF1, GNAS, ANKRD11, ACTG1, GSE1, BRD4, HNRNPA2B1, FLNA, LMNB1, RRBP1,
SET, LRRFIP1, ENO1, NOP2, DDX39A, PRKCSH, GAPDH, G3BP1, LASP1, ZYX, FOSL2, NR5A1, HNRNPH1, POLR2A, NFIC, HSPB1, DHX15, MACF1, CFL1, HNRNPL, PTMA, ALDOA, VIM, JUN, ZMIZ1,
FANCA, GTPBP4, STIP1, TOP2A, ARHGDIA, WDR1, HNRNPF, U2AF2, HNRNPC, ARHGEF2, HNRNPUL1, TAGLN2, HNRNPK, CUX1, LDLR, TCF7L1, TFRC, CCDC86, XPO1, MCM6, ATP2A2, MPRIP, HSPD1, TUBA1C, MCM4,
PRNP, PRRC2C, SRRM1, UHRF1, ZFHX3, MAP7D1, MYO9B, DDOST, TOMM40, MKI67, BCLAF1, UBTF, RANGAP1, CORO1C, SRSF2, RREB1, ZMYND8, SPEN, TNS3, ZFP36L1, ADRM1, RERE, BAZ2A, PCBP1, MARCKSL1,
MLF2, SAFB, THRAP3, DNM2, PRMT1, EIF4A1, PFN1, HSPA9, IRF2BP2, PA2G4, PRPF8, HSPH1, DPYSL2, TUBA1B, CHERP, STAT3, DKC1, KPNA2, ACIN1, ZFP36L2, LMNB2, EIF4B, SLC2A1, SRRT, CD44,
EEF1A1, SPTBN1, TUBB4B, MTA1, MATR3, NIBAN2, NOP56, MAP4K4, DDX5, IGF2R, ETV6, YBX3, SQSTM1, RAN, CARM1, VASP, MRTFA, RNPS1, WNK1, HNRNPA1, FTH1, PFKFB3, FOXK1, MTA2, CNOT1,
TPM1, DIDO1, DNAJA1, P4HB, JUND, UBAP2L, CLIC4, CANX, SLC3A2, DOT1L, USP32, PRRC2A, HDGF, FEM1C, ACOD1, ANXA2, EIF6, RARA, CAPZB, IQGAP1, HSPA4, ABR, VCL, AKT1, CLTC,
GATAD2B, CTPS1, MAT2A, SF3B3, ZC3H18, NOTCH1, FSCN1, DYNC1H1, DDIT4, PCBP2, CDK6, CHD9, TLN1, CREBBP, LDHA, USP7, TRA2B, CTNNA1, SIN3A, DUSP6, DDX3X, RTN4, JUNB, RALY, PRRC2B,
AKAP13, H2AX, GTF2I, NONO, YY1, NUP153, RANBP1, SRMS, UPF1, EZR, SRSF6, EEF1D, FKBP5, GNAI2, CHD6, ATXN2L, HDAC2, RSL1D1, SPTAN1, CDKN1A, EFHD2, MCM5, SSRP1
